Organism: Homo sapiens
Source: DSigDB
Evidence: text mining of abstracts

Genes named with it (24):
- DPP4 (dipeptidyl peptidase 4): PMID 23667754, 21150640, 21928236, 23077137, 23894014, 24142388
- ACKR5 (atypical chemokine receptor 5): PMID 22493727, 20357375, 20357375, 21081706, 24490809
- TNF (tumor necrosis factor): PMID 23129260, 20652060, 20015525, 20015525, 21081706, 23187735
- REEP5 (receptor accessory protein 5): PMID 22475049, 20707611, 21194356, 21431099, 20462426, 23110260
- PNPLA3 (patatin like domain 3, 1-acylglycerol-3-phosphate O-acyltransferase): PMID 23166419, 24884787, 22493727, 24406339, 22682949, 20652060
- GCG (glucagon): PMID 21595272, 21747318, 21747318, 24762094, 23510190, 23510190
- GIP (gastric inhibitory polypeptide): PMID 20206729, 20417856, 21673098, 22685234, 22986920, 22738299
- DPP9 (dipeptidyl peptidase 9): PMID 23671024, 21194356, 22709010, 20415690, 24611684
- INS (insulin): PMID 21854759, 24525293, 23056044, 22443183, 23490599, 20145424
- F9 (coagulation factor IX): PMID 21194356, 23248408, 22709010, 23707531, 24611684
- ACE (angiotensin I converting enzyme): PMID 21194357, 20462426, 24853572, 24853572, 20679179, 24516103
- DPP8 (dipeptidyl peptidase 8): PMID 23671024, 21194356, 22709010, 20415690, 24611684
- CXCL12 (C-X-C motif chemokine ligand 12): PMID 22982114, 22085453, 23669105, 20357375, 24225429, 23849976
- GLP1R (glucagon like peptide 1 receptor): PMID 24407560, 20167189, 23051671, 24608440, 20206729, 21673955
- IL6 (interleukin 6): PMID 22688551, 23062489, 22045924, 24736375, 21081706, 22745245
- CYGB (cytoglobin): PMID 23671024, 20590741, 21488586, 22686547, 20690781
- CASP3 (caspase 3): PMID 24161164, 22493727, 23621921, 23849976, 24041927
- GPX1 (glutathione peroxidase 1): PMID 23466488, 23117087, 20728477, 24238127, 24041927
- HBB (hemoglobin subunit beta): PMID 22737282, 24918804, 24739602, 24528246, 20464538, 24447683
- PLXNA3 (plexin A3): PMID 24676549, 23352379, 24404518, 21955147, 21335294, 22548646
- SLC5A4 (solute carrier family 5 member 4): PMID 24186878, 23906374, 23087012, 24998153, 22632452, 24512193
- ALB (albumin): PMID 24739602, 24843562, 24884787, 23386390, 22512606, 23480592
- DIANPH: PMID 22203828, 24607023, 20374254, 24225429, 24843780, 24817793
- CX3CR1 (C-X3-C motif chemokine receptor 1): PMID 22340428, 21782840, 24699248, 23382843, 23382843

Compound: Sitagliptin
